Gene set: Domperidone
Species: Homo sapiens
Database: Harmonizome dataset HMDB Metabolites of Enzymes
Link: http://www.hmdb.ca/metabolites/HMDB15315
Set type: metabolite
Association: protein-metabolite associations by manual literature curation
Measurement: association by literature curation

Genes (10):
CYP2D6, CYP3A5, DRD2, DRD3, CYP1A2, CYP3A7, ABCB1, CYP2B6, CYP2C8, CYP3A4
